CD1C (Homo sapiens): relations recorded in curated interaction databases

CD1C interacts with ATXN10 (IntAct) [PMID 32814053]; CD1A (HPRD) [PMID 2701945]; CD1B (HPRD) [PMID 2701945]; CD8A (HPRD) [PMID 2701945]; JPH3 (IntAct) [PMID 32814053].